AHRR (aryl hydrocarbon receptor repressor)
Homo sapiens, ChEA3, GTEx co-expression library

Content: the 300 genes whose expression follows the factor's most closely across GTEx samples

Co-expressed genes (300):
EME1 E2F7 XRCC2 BRIP1 DTL TYMS WDHD1 MND1 ORC6 C4orf46 ZNF724 CENPH RAD51AP1 BRCA2 STIL BUB1 IGF2BP3 BUB1B PLK4 CHEK1 KIF18A MCM2 MTFR2 SGO1 NCAPG
HMMR EXO1 CENPK HELLS ESCO2 CDCA8 KNTC1 HASPIN RUMY4 POLQ NCAPD2 NCAPH PIF1 POLH DEPDC1B BORA SMC2 RUMY2 HJURP FANCB STAT1 KIF14 KIFC1 KIF20B KIF11
FANCI MAD2L1 NDC80 CENPE ATAD5 RAD54B GINS1 MMS22L NCAPG2 RAD51 GTSE1 CIP2A GINS4 RMI2 MKI67 ZWINT TOP2A KIF15 ZNF318 CDCA5 DLGAP5 SKA1 NUSAP1 GINS2 FANCD2
ANKRD33B TMEM277P CENPF CLSPN TPX2 NEIL3 PCNA ASPM CENPM PCLAF NUF2 ZNF695 TOPBP1 TIPIN SLX4IP MELK RAD54L C5orf34 CDK1 CCDC18 CSTF3-DT TTK MCM4 FAM111B STX18-AS1
PRR11 PAICS CENPA CCDC138 TEDC2 ITGA4 VRK1 EXOSC9 SKA3 CENPI PLK1 FBXO43 CD70 CEP55 CKS2 CKAP2L RAN LINC01572 SEMA7A RACGAP1 LINC00158 RUMY1 ORC1 ARHGAP11A CEP152
SMC4 ERCC6L BRCA1 LACTB2-AS1 CCNA2 SPC25 IRF4 PIK3CD-AS2 CCNB2 IL4I1 SHCBP1 EZH2 ASF1B MIS18A CDC25A TDP1 ALG10 PGBD4 FBXO5 RFC3 LINC01056 CBX3 SASS6 SLAMF1 POP1
CDCA2 FOXM1 MIR155HG PPAT PAX5 CD80 SLC16A1-AS1 CDC45 PRC1 TNFRSF13B TRAIP KIF23 KIF18B CDC6 PRIM1 DIAPH3 CLEC17A MCOLN2 SGO2 CDC25C PRKDC EML2-AS1 NPM1 MIR3142HG POLE2
UBR5 EDRF1-AS1 BIRC5 GSTCD PTTG1 CKAP2 LMNB2 WDR54 NUP62 RPL22L1 LINC00996 TEX9 CENPL LINC01694 FEN1 ZCCHC7 RFWD3 RRM2 EBI3 CDT1 CD226 SLAMF7 BTLA MYBL2 CDC20
BUB3 FIRRM AURKB ANAPC1 TTF2 KPNB1 APOBEC3C MASTL ALG10B LINC01307 CLECL1 WDR76 DEPDC1 CCNB1 LY75 UBE2C FDXACB1 EED POU2AF1 VASH2 TFDP1 KIF4A RANBP1 CCNF NUP205
DNMT1 LTA AURKA MIR3681HG SPDL1 KNL1 S1PR2 BFSP2 C3orf38 FCER2 LGALS14 MIS18BP1 RNASEH2A PMAIP1 ZBTB32 TMPO INTS7 FANCA LPXN CPSF3 LINC01775 RFC4 PIMREG MCM6 ZNF492
ZNF215 HESX1 SPC24 GPR15 TNFSF9 ZGRF1 KIF2A NRAS ENO1 HAUS6 WNT10A IL23R PBK NDC1 PURPL GCSAM CAPRIN1 LINC02539 SUZ12 GLYATL1B MCM10 XXYLT1-AS2 MGAT2 SUPT16H TMA16
DLGAP4-AS1 HEATR1 RORA-AS1 CNOT9 FAAP24 IKZF2 AICDA OAS2 ARHGAP11B GNAS-AS1 POMK MCM5 CENPW TRIP13 LINC01732 TLR7 GEN1 NEK6 IL21R ZWILCH NAT10 UBE2T TNF POC1A OIP5
